Natural killer cell, Placenta
Homo sapiens, CellMarker 2.0

Cell Ontology: CL:0000623
Papers: Altered Levels of Decidual Immune Cell Subsets in Fetal Growth Restriction, Stillbirth, and Placental Pathology. Frontiers in immunology 2020 (PMID 32973787)
Tissue: Placenta
Condition: normal

Marker genes (1):
- NCAM1 (neural cell adhesion molecule 1): reported as CD56; experiment (PMID 32973787)
